PMC10757365__F3
Homo sapiens, Harmonizome dataset PFOCR Pathway Figure Associations 2024

Immune checkpoints in antitumor response: a potential antitumor immunotherapy (Pathway Figure Optical Character Recognition, )

Study: PMC10757365
Link: https://pfocr.wikipathways.org/figures/PMC10757365__F3.html
Set type: pathway
Association: protein-pathway associations extracted from figures in published literature
Measurement: association by literature curation

Genes (8):
- JAK2 (Janus kinase 2)
- CD80 (CD80 molecule)
- STAT1 (signal transducer and activator of transcription 1)
- CD28 (CD28 molecule)
- CD86 (CD86 molecule)
- IRF1 (interferon regulatory factor 1)
- JAK1 (Janus kinase 1)
- APC (APC regulator of Wnt signaling pathway)
